kidney failure
Xenopus laevis, Alliance of Genome Resources disease annotations

A kidney disease characterized by the failure of the kidneys to adequately filter waste products from the blood.

Identifier: DOID:1074
Synonyms: kidney failures; kidney insufficiency; renal failure; renal failures; renal insufficiency; renal unsufficiency
Parent terms: is a kidney disease
Child terms with annotated genes: ARC syndrome (2); autosomal dominant tubulointerstitial kidney disease 4 (1); renal coloboma syndrome (2); progressive myoclonus epilepsy 4 (2); X-linked nephrolithiasis type I (1); acute kidney failure (63); uremia (21); chronic kidney disease (133)
Evidence codes: IEA electronic annotation

Associated genes (14):
- crp.4.L (C-reactive protein, pentraxin-related, gene 4 L homeolog): marker via orthology, IEA based on CRP (Hsa)
- ercc1.L (excision repair cross-complementation group 1 L homeolog): implicated via orthology, IEA based on ERCC1 (Hsa)
- mthfr.L (methylenetetrahydrofolate reductase (NAD(P)H) L homeolog): implicated via orthology, IEA based on MTHFR (Hsa)
- crp.2.S (C-reactive protein, pentraxin-related, gene 2 S homeolog): marker via orthology, IEA based on CRP (Hsa)
- crp.2.L (C-reactive protein, pentraxin-related, gene 2 L homeolog): marker via orthology, IEA based on CRP (Hsa)
- serpinf1.L (serpin peptidase inhibitor, clade F (alpha-2 antiplasmin, pigment epithelium derived factor), member 1 L homeolog): marker via orthology, IEA based on SERPINF1 (Hsa)
- drd1.S (dopamine receptor D1 S homeolog): implicated via orthology, IEA based on DRD1 (Hsa)
- crp.L (C-reactive protein, pentraxin-related L homeolog): marker via orthology, IEA based on CRP (Hsa)
- mthfr.S (methylenetetrahydrofolate reductase (NAD(P)H) S homeolog): implicated via orthology, IEA based on MTHFR (Hsa)
- gfer.L (growth factor, augmenter of liver regeneration L homeolog): implicated via orthology, IEA based on GFER (Hsa)
- ambp.L (alpha-1-microglobulin/bikunin precursor L homeolog): marker via orthology, IEA based on AMBP (Hsa)
- drd1.L (dopamine receptor D1 L homeolog): implicated via orthology, IEA based on DRD1 (Hsa)
- grp.S (gastrin releasing peptide S homeolog): marker via orthology, IEA based on GRP (Hsa)
- grp.L (gastrin releasing peptide L homeolog): marker via orthology, IEA based on GRP (Hsa)

Further genes annotated to more specific terms (180):
ace.L, acvr2b.L, acvr2b.S, adamts13.L, adipoq.L, adipoq.S, adm.L, adm.S, adrb2.L, adrb2.S, agtr1.L, agtr1.S, agtr2.L, akap12.L, akap12.S, alb.L, alb.S, anxa5.L, anxa5.S, apoa1.L, apoa1.S, apoa4.L, apoa4.S, apoe.L, apoe.S,
bglap.S, c1galt1c1.L, c1galt1c1.S, c3.L, c3.S, casr.S, cd36.L, cd36.S, cd40.L, cd40.S, cd40lg.L, cd40lg.S, cfb.L, cfb.S, cfh.L, cfh.S, cfi.L, cfi.S, chga.L, chga.S, clcn5.L, col1a1.L, col1a1.S, col3a1.L, col3a1.S,
col6a3.L, col6a3.S, comt.2.S, comt.L, comt.S, cpb2.L, cpb2.S, csf1.S, ctla4.L, ctla4.S, cyp1a1.L, cyp1a1.S, cyp2c8.2.L, cyp2c8.L, cyp2c8.S, daxx.L, drd2.L, drd2.S, egf.L, enpp1.L, epo.L, epo.S, f2.L, f2.S, f5.L,
fabp2.L, fabp2.S, fas.S, fgb.L, fgb.S, fn1.L, fn1.S, gckr.L, glo1.L, glo1.S, gpx1.L, gpx1.S, gpx3.L, gpx3.S, gsr.L, gstm1.S, gstp1.L, gstt1.L, hamp.L, hamp.S, havcr1.L, il1b.L, il1b.S, il6.L, il6.S,
itga8.L, itga8.S, itgb2.L, itgb3.L, kl.L, kl.S, lep.L, lep.S, mbl2.L, mmp1.L, mmp1.S, mmp2.S, mmp3.L, mpo.L, mpo.S, msc.L, msc.S, myh9.L, myh9.S, ngf.L, ngf.S, nos3.L, nppa.L, nppa.S, nppb.L,
nppb.S, nppc.L, nppc.S, pax2.L, pax2.S, pla2g7.L, plat.L, postn.L, postn.S, proc.L, proc.S, rbp4.L, rbp4.S, ren.S, rnls.L, sall1.L, sall1.S, scarb2.L, scarb2.S, sell.L, sell.S, serpina1.L, serpina1.S, serpinc1.L, serpinc1.S,
serpine1.L, serpine1.S, six2.L, six2.S, slc22a2.L, slc22a2.S, slc9a5.L, synpo.L, synpo.S, tlr2.L, tlr2.S, tlr9.L, tnf.L, tnf.S, tnfrsf11b.L, tnfrsf11b.S, tnfrsf1a.L, tnfrsf1a.S, ucp2.L, ucp2.S, vcam1.L, vcam1.S, vipas39.L, vps33b.L, vwf.L,
wt1.L, wt1.S, xdh.L, xdh.S, zmiz1.L
